Set: CD1C+ B Dendritic Cell Blood Human
Species: Homo sapiens
Database: Enrichr library CellMarker 2024
Set type: marker genes of a cell type
Resource: http://bio-bigdata.hrbmu.edu.cn/CellMarker/

Genes (54):
ANXA1 AOAH ASGR1 CD14 CD163 CD1D CD36 CES1 CHAF1B CLEC10A CREB5 CSF3R CSTA EREG F13A1 FCER1A FCN1 FPR1 HBEGF HNMT IL13RA1 IL1B IL1RN IL27RA ITGA5
LAT2 LMNA LYZ MGST1 MICAL2 MNDA MTMR11 NAIP NFE2 NLRP12 NLRP3 NOD2 NR4A2 PGAP1 PID1 PLBD1 PTAFR RAB27A RAB3D RETN RNASE2 S100A12 S100A8 S100A9 SLC2A3
SMN1 STING1 TREM1 VCAN
